Organism: Homo sapiens
Source: Harmonizome dataset DrugBank Drug Targets
Set type: drug
Association: protein-drug associations by manual literature curation
Measurement: association by literature curation

Genes (9):
DDC, TPH2, TDO2, IDO1, SLC16A10, SLC16A2, TPH1, WARS1, WARS2

Gene set: L-Tryptophan
The L-enantiomer of tryptophan. (Chemical Entities of Biological Interest Ontology, CHEBI_16828)
Link: http://www.drugbank.ca/drugs/DB00150
